Organism: Rattus norvegicus
Source: Alliance of Genome Resources disease annotations
Evidence codes: IEA electronic annotation

Associated genes (2):
- Fam111a (FAM111 trypsin like peptidase A): implicated via orthology, IEA based on FAM111A (Hsa)
- Fam111al1 (FAM111 trypsin like peptidase A like 1): implicated via orthology, IEA based on FAM111A (Hsa)

Disease: Kenny-Caffey syndrome type 2
A Kenny-Caffey syndrome that has material basis in heterozygous mutation in the FAM111A gene on chromosome 11q12.
Identifier: DOID:0080723
Synonyms: autosomal dominant Kenny-Caffey syndrome; dwarfism, cortical thickening of tubular bones, and transient hypocalcemia; KCS2; Kenny-Caffey syndrome 2; Kenny syndrome
Parent terms: is a Kenny-Caffey syndrome; is a autosomal dominant hypocalcemia; is a Dwarfism
